Organism: Homo sapiens
Source: DisGeNET, all sources
Class: Disease or Syndrome

Score 0.3 or more (3):
- AGT (angiotensinogen)
- ALB (albumin)
- PLAU (plasminogen activator, urokinase)

Score 0.1 to 0.3 (11):
ACE, AGTR1, CFB, C3, CFH, CFHR1, CFI, CD46, REN, THBD, CFHR3

Score below 0.1, mostly text-mined (4):
- RAPGEF5 (Rap guanine nucleotide exchange factor 5)
- IL6 (interleukin 6)
- MAGI2 (membrane associated guanylate kinase, WW and PDZ domain containing 2)
- EXOC5 (exocyst complex component 5)

Disease: Anuria
UMLS: C0003460
